positive regulation of cytoskeleton organization (GO:0051495)
Caenorhabditis elegans, WormEnrichr library Coexpression Predicted GO Biological Process 2018

Set type: genes predicted for the term from their co-expression with genes already linked to it

Genes (200):
aat-3, acn-1, acr-8, acy-3, afd-1, ajm-1, alg-1, alp-1, apa-2, apl-1, asd-2, atf-2, atgp-1, B0198.3, bicd-1, bli-3, blmp-1, C14B9.2, cbp-1, cdh-3, cdh-4, ced-11, ceh-20, cfi-1, chd-3,
che-3, clec-78, cnt-2, col-99, crb-1, cst-2, daf-8, ddr-1, deb-1, dep-1, dgn-1, dig-1, dlg-1, dlk-1, dpy-18, dpy-27, dre-1, dyc-1, dys-1, eat-17, ebax-1, eef-1A.2, egl-13, egl-15, egl-19,
egl-30, egl-44, elks-1, emb-9, epg-5, epi-1, eps-8, F26A10.2, F43B10.1, F54D1.6, fmi-1, frm-1, frm-3, fut-8, gbf-1, gck-4, gon-1, grdn-1, grh-1, hbl-1, hda-4, hecd-1, hif-1, him-4, hlb-1,
hsp-3, jac-1, jmjd-3.1, jph-1, kin-2, kin-20, klc-2, lam-1, lam-2, ldb-1, let-2, let-268, let-4, let-526, let-653, let-805, lev-11, lgl-1, lin-14, lin-17, lin-59, lrch-1, lrk-1, lrp-1, lrp-2,
madd-2, magi-1, mca-2, mca-3, mig-10, mig-15, mig-6, mlk-1, mrp-1, mup-2, myo-1, myo-3, myrf-2, nep-2, nhl-1, nhr-25, nhr-3, nid-1, nlg-1, nsy-1, pac-1, par-1, pat-12, pat-2, pat-4,
pdi-2, pezo-1, phy-2, plc-1, plx-1, plx-2, pry-1, ptp-3, ptrn-1, pxn-2, R09E10.5, rbc-1, rgl-1, rig-6, rpm-1, rrc-1, sax-3, sca-1, sdha-1, sec-16A.2, sel-2, set-16, set-27, set-30, shn-1,
slo-1, sma-1, sma-9, smp-1, spc-1, ssl-1, sup-12, sup-37, syd-2, syg-1, syg-2, T04B8.5, ten-1, tln-1, tnt-3, toca-1, tol-1, tsp-14, tub-2, twk-8, uggt-1, uig-1, unc-105, unc-112, unc-116,
unc-16, unc-33, unc-36, unc-44, unc-45, unc-5, unc-51, unc-52, unc-53, unc-68, unc-70, unc-73, unc-82, unc-83, unc-89, unc-96, unc-97, uso-1, vab-10, vab-19, zag-1, ZC190.4, zfh-2, zfp-1, zoo-1
